Organism: Drosophila melanogaster
Source: FlyEnrichr library GO Biological Process GeneRIF Predicted zscore
Set type: genes predicted for the term from their co-expression with genes already linked to it

Genes (9):
ADD1 Cenp-C CoRest CycD Marcal1 mu2 Nup154 Ran rig

Set: sister chromatid cohesion (GO:0007062)
